# isoprenoid binding

Organism: Mus musculus
Source: Gene Ontology annotations
Aspect: molecular function
Evidence codes: IDA direct assay; IEA electronic annotation; ISO sequence orthology; ISS sequence or structural similarity

Binding to an isoprenoid compound, isoprene (2-methylbuta-1,3-diene) or compounds containing or derived from linked isoprene (3-methyl-2-butenylene) residues.

Genes annotated directly (4):
- Coq9 (coenzyme Q9): enables, ISS; IEA; ISO
- Or1j21 (olfactory receptor family 1 subfamily J member 21): enables, IDA (has input carvone) PMID:9875846
- Or6e1 (olfactory receptor family 6 subfamily E member 1): enables, IDA (has input CHEBI:47586) PMID:9875846
- Rabggtb (Rab geranylgeranyl transferase, b subunit): enables, ISO

Further genes annotated to more specific terms (39):
- Ptgds (prostaglandin D2 synthase (brain))
- Adh4 (alcohol dehydrogenase 4 (class II), pi polypeptide)
- Rho (rhodopsin)
- Ugt1a9 (UDP glucuronosyltransferase 1 family, polypeptide A9)
- Cyp26c1 (cytochrome P450, family 26, subfamily c, polypeptide 1)
- Ugt1a7c (UDP glucuronosyltransferase 1 family, polypeptide A7C)
- Akr1b8 (aldo-keto reductase family 1, member B8)
- Rxra (retinoid X receptor alpha)
- Rbp1 (retinol binding protein 1, cellular)
- Fabp5 (fatty acid binding protein 5, epidermal)
- Crabp1 (cellular retinoic acid binding protein I)
- Serpina5 (serine (or cysteine) peptidase inhibitor, clade A, member 5)
- Cyp26a1 (cytochrome P450, family 26, subfamily a, polypeptide 1)
- Rlbp1 (retinaldehyde binding protein 1)
- Cyp26b1 (cytochrome P450, family 26, subfamily b, polypeptide 1)
- Abca4 (ATP-binding cassette, sub-family A member 4)
- Rbp7 (retinol binding protein 7, cellular)
- Ugt1a2 (UDP glucuronosyltransferase 1 family, polypeptide A2)
- Rbp2 (retinol binding protein 2, cellular)
- Adh7 (alcohol dehydrogenase 7 (class IV), mu or sigma polypeptide)
- Ugt1a1 (UDP glucuronosyltransferase 1 family, polypeptide A1)
- Nr2f2 (nuclear receptor subfamily 2, group F, member 2)
- Rbp3 (retinol binding protein 3, interstitial)
- Opn3 (opsin 3)
- Rara (retinoic acid receptor, alpha)
- Lrat (lecithin-retinol acyltransferase (phosphatidylcholine-retinol-O-acyltransferase))
- Lcn5 (lipocalin 5)
- Ugt1a5 (UDP glucuronosyltransferase 1 family, polypeptide A5)
- Lcn12 (lipocalin 12)
- Ugt1a8 (UDP glucuronosyltransferase 1 family, polypeptide A8)
- Opn4 (opsin 4 (melanopsin))
- Crabp2 (cellular retinoic acid binding protein II)
- Igf2r (insulin-like growth factor 2 receptor)
- Akr1b10 (aldo-keto reductase family 1, member B10)
- Opn5 (opsin 5)
- Aldh1a2 (aldehyde dehydrogenase family 1, subfamily A2)
- Cyp2w1 (cytochrome P450, family 2, subfamily w, polypeptide 1)
- Rbp4 (retinol binding protein 4, plasma)
- Rgr (retinal G protein coupled receptor)

Identifier: GO:0019840
Parent terms: is a lipid binding
Child terms with annotated genes: retinoid binding (39)
